Organism: Homo sapiens
Source: GeneSigDB
Tissue: Lymphoma
Study organism: Human
Platform: Custom cDNA Array
Source paper: PMID 12925741, Figure131

Genes (11):
APBB2, BCHE, CASP3, CTNNA1, ECE1, LGALS3, LRPAP1, NCSTN, NPEPPS, PRKCSH, PSEN1

Signature: Lymphoma_Jenner03_15genes
Fig. 13.ÿExpression of genes associated with Alzheimer's disease is elevated in PEL and plasma cell tumors. These genes form part of the PEL gene expression signature with the exception of ER amyloid ?-peptide-binding protein (ERAB)  which is in the ER and UPR cluster.
